# regulation of protein metabolic process

Organism: Xenopus tropicalis
Source: Gene Ontology annotations
Aspect: biological process
Evidence codes: IEA electronic annotation

Any process that modulates the frequency, rate or extent of the chemical reactions and pathways involving a protein.

Genes annotated directly: acts upstream of or within, IEA (9):
trib1, snx3, snx12, cdk5rap1, dnajc1, LOC100489802, ppp1r15b, app, cul4a

Further genes annotated to more specific terms (224):
dazl cyfip1 bzw2 rwdd3 samd4a hhatl asb13 fzr1 pxylp1 rtn3 cnot9 mrpl4 pabir2 psmd3 eif2ak1 larp1b ago4 upf3a eif2s1 cpeb2 ctsa rack1 mif4gd rnf180 ncbp1
sh3bgrl dda1 larp4b LOC100490339 pum3 nanos1 ccdc22 mrpl13 eif4g2 alkbh5 cirbp rpl13a ptk2b cnbp asb11 nedd4 ago3 etf1 psme1 cep78 tent5b dcun1d1 alkbh1 secisbp2l ccdc134
eif2ak2 nlk.2 bag5 klhl40 necab3 desi1 lin28a trib2 eef2k herpud1 nanos2 eif3k necab2 phf23 csnk1e LOC101733194 zar1l clu guf1 LOC100494615 ophn1 gigyf1 cdyl gigyf2 ago2
timp2 pin1 dap elp3 eefsec fbxw7 anxa2 serpine2 cnot1 nck2 dhx29 commd1 eif2ak3 atp13a2 ctif rnft2 LOC101733112 ssb cdk12 spopl eif5a2 rnft1 tmem259 traf7 birc7
gsap LOC100492519 impact-B det1 rabl3 larp4 plgrkt traf3 axin2 cpeb4 bzw1 sepsecs frx1l zgpat msi2 upf3b usp44 eif4ebp2 fbxo5 necab1 fxr1 trnau1ap mad2l2 secisbp2 svip
gcn1 rida prmt6 psme2 fmr1 cdc20 vps35 zcchc4 trim32 wfs1 eif2ak4 mtbp trub2 azin1 habp4 n4bp1 impact LOC101730948 birc2 cpeb1 serpine1 nedd8 smg8 lsm14a stub1
wdr20 itm2b abca2 fbxo33 pym1 ireb2 mtg1 rbm24 socs4 asb9 nck1 nxn dcun1d2 zfyve28a zar1 mrpl1 nub1 prr16 msi1 eif4enif1 fhit timp3 psmd2 ndfip1 trim71
spop dazap1 dus3l ubxn1 rhobtb3 ogfod1 jmjd4 larp1 pkr2 ndfip2 gsk3b mettl18 cdc20b lrpprc timp4 dtl rtn2 srp9 malsu1 xiap paip2b uqcc2 patl2 cpeb3 ube2s
usp14 zar1l2 cln3 LOC116406464 asb5 ddx6 samd4b psme3 klhl25 atxn3 fbxo22 paip1 foxo1 dcun1d3 rmnd1 timp1 styx nanos3 qtman gsk3a sprtn psmd1 shfl LOC116407633

Identifier: GO:0051246
Synonyms: regulation of protein metabolism
Parent terms: is a regulation of macromolecule metabolic process; is a regulation of primary metabolic process
Regulates: regulates protein metabolic process
Child terms with annotated genes: regulation of translation (108); regulation of proteolysis (17); regulation of protein modification process (38); regulation of protein catabolic process (60); regulation of lipoprotein metabolic process (1); positive regulation of protein metabolic process (88); negative regulation of protein metabolic process (79); regulation of amyloid precursor protein catabolic process (4); regulation of glycoprotein metabolic process (6); regulation of protein maturation (4)
